Organism: Homo sapiens
Source: DisGeNET, all sources
Class: Disease or Syndrome

Score 0.3 or more (35):
- MEFV (MEFV innate immunity regulator, pyrin)
- NLRP3 (NLR family pyrin domain containing 3)
- TNFRSF1A (TNF receptor superfamily member 1A)
- NLRP12 (NLR family pyrin domain containing 12)
- MVK (mevalonate kinase)
- PSTPIP1 (proline-serine-threonine phosphatase interacting protein 1)
- NOD2 (nucleotide binding oligomerization domain containing 2)
- NLRP1 (NLR family pyrin domain containing 1)
- SAMHD1 (SAM and HD domain containing deoxynucleoside triphosphate triphosphohydrolase 1)
- NLRC4 (NLR family CARD domain containing 4)
- ADAR (adenosine deaminase RNA specific)
- IL1RN (interleukin 1 receptor antagonist)
- PSMB8 (proteasome 20S subunit beta 8)
- TREX1 (three prime repair exonuclease 1)
- SLC29A3 (solute carrier family 29 member 3)
- STING1 (stimulator of interferon response cGAMP interactor 1)
- ACP5 (acid phosphatase 5, tartrate resistant)
- COPA (coat protein complex I subunit alpha)
- DNASE2 (deoxyribonuclease 2, lysosomal)
- PLCG2 (phospholipase C gamma 2)
- POLA1 (DNA polymerase alpha 1, catalytic subunit)
- SH3BP2 (SH3 domain binding protein 2)
- ADAM17 (ADAM metallopeptidase domain 17)
- TNFAIP3 (TNF alpha induced protein 3)
- LPIN2 (lipin 2)
- RNASEH2A (ribonuclease H2 subunit A)
- USP18 (ubiquitin specific peptidase 18)
- IL36RN (interleukin 36 receptor antagonist)
- ADA2 (adenosine deaminase 2)
- IFIH1 (interferon induced with helicase C domain 1)
- CARD14 (caspase recruitment domain family member 14)
- RNASEH2B (ribonuclease H2 subunit B)
- RNASEH2C (ribonuclease H2 subunit C)
- OTULIN (OTU deubiquitinase with linear linkage specificity)
- AP1S3 (adaptor related protein complex 1 subunit sigma 3)

Score 0.1 to 0.3 (2):
IL1B, TNF

Score below 0.1, mostly text-mined (23):
IL1A, CASP1, IL18, IL6, ERAP1, AQP4, ACE, HLA-B, IFNA1, IFNA13, KLRB1, PTPN12, ROS1, SAA1, STAT1, RIPK2, TNFRSF11A, IL36R, MTA2, CLEC2D, DDIT4, CGAS, LACC1

Disease: Autoinflammatory disorder
UMLS: C3860213
